# MLS002320748 TTD 00009362

Organism: Homo sapiens
Source: Enrichr library DSigDB
Set type: genes related to a drug: targets, kinase assay hits, perturbation signatures and literature links
Resource: http://tanlab.ucdenver.edu/DSigDB/DSigDBv1.0/

Genes (15):
RGS12 MPHOSPH8 VDR NFE2L2 EHMT2 GNAI1 ALDH1A1 HPGD USP1 OPRM1 OPRK1 KAT2A RGS4 CBX1 RAD52
